Organism: Drosophila melanogaster
Source: FlyEnrichr library GO Biological Process GeneRIF Predicted zscore
Set type: genes predicted for the term from their co-expression with genes already linked to it

Genes (60):
Fmo-2, CG6178, svp, Lpin, PKD, daw, bgm, Men, Alas, speck, mxt, whd, mino, Pdxk, Pink1, Gba1b, wdp, Nha2, Mpc1, Lsd-1, Tps1, Eno, Gk1, WASp, Gpdh1,
Mfe2, Sesn, gzl, Spn42Dd, D2hgdh, CLIP-190, cry, Desat1, LpR1, betaTub97EF, Idgf2, Amph, Dif, Lip4, pug, Acsl, nec, tsl, modSP, HDAC6, fon, Indy, Aldh, Marf, Irk2,
SLC22A, Oda, Nha1, drpr, Esyt2, mlt, fbl, Rim2, PGRP-LC, eas

Set: mitochondrion inheritance (GO:0000001)
